regulation of cellular response to heat
Bos taurus, Gene Ontology annotations

Any process that modulates the frequency, rate or extent of cellular response to heat.

Identifier: GO:1900034
Synonyms: regulation of cellular response to heat stress
Parent terms: is a regulation of cellular response to stress
Regulates: regulates cellular response to heat
Child terms with annotated genes: positive regulation of cellular response to heat (1)
Aspect: biological process
Evidence codes: IEA electronic annotation; ISS sequence or structural similarity

Genes annotated directly (2):
- CHORDC1 (cysteine and histidine rich domain containing 1): involved in, ISS; IEA
- HSF1 (heat shock transcription factor 1): involved in, ISS

Further genes annotated to more specific terms (1):
IER5
